Cell type: Epithelial cell, Omentum
Species: Mus musculus
Database: CellMarker 2.0
Cell Ontology: CL:0000066
Papers: Stromal Cells Covering Omental Fat-Associated Lymphoid Clusters Trigger Formation of Neutrophil Aggregates to Capture Peritoneal Contaminants. Immunity 2020 (PMID 32294409)
Tissue: Omentum
Condition: normal

Marker genes (4):
- Krt19 (keratin 19): experiment (PMID 32294409)
- Krt7 (keratin 7): experiment (PMID 32294409)
- Upk1b (uroplakin 1B): experiment (PMID 32294409)
- Upk3b (uroplakin 3B): experiment (PMID 32294409)
